Organism: Mus musculus
Source: MSigDB 2026.2.Mm, Mammalian Phenotype Ontology

Members (15):
- Agap2 (ArfGAP with GTPase domain, ankyrin repeat and PH domain 2)
- Brca1 (breast cancer 1, early onset)
- Cuzd1 (CUB and zona pellucida-like domains 1)
- Dgat1 (diacylglycerol O-acyltransferase 1)
- Gt(ROSA)26Sor (gene trap ROSA 26, Philippe Soriano)
- Igfbp7 (insulin-like growth factor binding protein 7)
- Med1 (mediator complex subunit 1)
- Neat1 (nuclear paraspeckle assembly transcript 1 (non-protein coding))
- Oas2 (2'-5' oligoadenylate synthetase 2)
- Pgr (progesterone receptor)
- Pygo2 (pygopus 2)
- Slc30a2 (solute carrier family 30 (zinc transporter), member 2)
- Sprn (shadow of prion protein)
- Stat5a (signal transducer and activator of transcription 5A)
- Stat6 (signal transducer and activator of transcription 6)

Gene list: MP_DECREASED_MAMMARY_GLAND_EPITHELIAL_CELL_PROLIFERATION
decrease in the expansion rate of the cells of the mammary gland epithelium by cell division
Exact source: MP:0010174
